hsa-miR-17
Homo sapiens, miRecords validated targets

Validated targets (21):
- BCL2 (BCL2 apoptosis regulator): PMID 19666108
- BCL2L11 (BCL2 like 11): PMID 18700987; PMID 20299512
- BMPR2 (bone morphogenetic protein receptor type 2): PMID 19390056
- CCND1 (cyclin D1): PMID 18695042, 19823025
- CDKN1A (cyclin dependent kinase inhibitor 1A): PMID 20299512
- CXCL8 (C-X-C motif chemokine ligand 8): PMID 20406904
- GAB1 (GRB2 associated binding protein 1): PMID 18700987
- JAK1 (Janus kinase 1): PMID 20299512
- MAP3K12 (mitogen-activated protein kinase kinase kinase 12): PMID 19666108
- MAPK9 (mitogen-activated protein kinase 9): PMID 18700987
- MEF2D (myocyte enhancer factor 2D): PMID 19666108
- NCOA3 (nuclear receptor coactivator 3): PMID 16940181, 18700987
- p21: PMID 20299512
- PRKD1 (protein kinase D1): PMID 18700987
- PRKD2 (protein kinase D2): PMID 18700987
- RBL1 (RB transcriptional corepressor like 1): PMID 18700987
- RUNX1 (RUNX family transcription factor 1): PMID 17589498
- S1PR1 (sphingosine-1-phosphate receptor 1): PMID 20299512
- TSG101 (tumor susceptibility 101): PMID 18700987
- VEGFA (vascular endothelial growth factor A): PMID 18320040
- VIM (vimentin): PMID 19771525
